iodide transport
Macaca mulatta, Gene Ontology annotations

The directed movement of iodide into, out of or within a cell, or between cells, by means of some agent such as a transporter or pore.

Identifier: GO:0015705
Parent terms: is a monoatomic anion transport; is a inorganic anion transport
Child terms with annotated genes: iodide transmembrane transport (2)
Aspect: biological process
Evidence codes: IEA electronic annotation

Genes annotated directly: involved in, IEA (7):
SLC5A8, SLC26A4, SLC26A7, MFSD8, ANO1, KCNQ1, SLC5A5

Further genes annotated to more specific terms (1):
SLC5A6
